Organism: Mus musculus
Source: Gene Ontology annotations
Aspect: biological process
Evidence codes: IDA direct assay; IEA electronic annotation

Genes annotated directly (4):
- Jun (Jun proto-oncogene, AP-1 transcription factor subunit): involved in, IEA
- Akr1c18 (aldo-keto reductase family 1, member C18): involved in, IEA
- Abcg2 (ATP binding cassette subfamily G member 2 (Junior blood group)): acts upstream of or within, IDA PMID:25117410
- Fos (Fos proto-oncogene, AP-1 transcription factor subunit): involved in, IEA

GO term: cellular response to prolactin
Any process that results in a change in state or activity of a cell (in terms of movement, secretion, enzyme production, gene expression, etc.) as a result of a prolactin stimulus.
Identifier: GO:1990646
Parent terms: is a cellular response to peptide hormone stimulus; is a response to prolactin
